# photoreceptor connecting cilium

Organism: Xenopus laevis
Source: Gene Ontology annotations
Aspect: cellular component
Evidence codes: IEA electronic annotation; ISS sequence or structural similarity

The portion of the photoreceptor cell cilium linking the photoreceptor inner and outer segments. It's considered to be equivalent to the ciliary transition zone.

Genes annotated directly (3):
- topors.S (topoisomerase I binding, arginine/serine-rich, E3 ubiquitin protein ligase S homeolog): located in, IEA
- topors.L (topoisomerase I binding, arginine/serine-rich, E3 ubiquitin protein ligase L homeolog): located in, IEA
- arl3.S (ARF like GTPase 3 S homeolog): located in, ISS

Identifier: GO:0032391
Parent terms: is a ciliary transition zone; part of photoreceptor cell cilium
